STRBP
Homo sapiens, miEAA, miRTarBase mature

microRNAs (39):
- hsa-miR-1183
- hsa-miR-122b-5p
- hsa-miR-130b-3p
- hsa-miR-142-3p
- hsa-miR-1468-3p
- hsa-miR-155-5p
- hsa-miR-204-5p
- hsa-miR-20a-3p
- hsa-miR-21-5p
- hsa-miR-211-5p
- hsa-miR-216b-3p
- hsa-miR-3148
- hsa-miR-329-3p
- hsa-miR-33a-5p
- hsa-miR-34b-3p
- hsa-miR-34c-3p
- hsa-miR-3613-5p
- hsa-miR-362-3p
- hsa-miR-375-3p
- hsa-miR-3941
- hsa-miR-3978
- hsa-miR-4280
- hsa-miR-4287
- hsa-miR-4685-3p
- hsa-miR-4686
- hsa-miR-4742-3p
- hsa-miR-545-3p
- hsa-miR-548p
- hsa-miR-570-3p
- hsa-miR-603
- hsa-miR-6124
- hsa-miR-6736-3p
- hsa-miR-6826-5p
- hsa-miR-6832-3p
- hsa-miR-7106-3p
- hsa-miR-7977
- hsa-miR-8063
- hsa-miR-8485
- hsa-miR-92b-3p
